transferase complex
Schizosaccharomyces pombe, Gene Ontology annotations

A protein complex capable of catalyzing the transfer of a group, e.g. a methyl group, glycosyl group, acyl group, phosphorus-containing, or other groups, from one compound (generally regarded as the donor) to another compound (generally regarded as the acceptor).

Identifier: GO:1990234
Parent terms: is a catalytic complex
Child terms with annotated genes: 1,3-beta-D-glucan synthase complex (5); ubiquitin ligase complex (94); EKC/KEOPS complex (5); glycosylphosphatidylinositol-N-acetylglucosaminyltransferase (GPI-GnT) complex (6); palmitoyltransferase complex (8); alpha,alpha-trehalose-phosphate synthase complex (UDP-forming) (6); acetolactate synthase complex (2); CAAX-protein geranylgeranyltransferase complex (2); glycine cleavage complex (4); protein farnesyltransferase complex (2); Rab-protein geranylgeranyltransferase complex (3); oligosaccharyltransferase complex (8); riboflavin synthase complex (1); ubiquitin conjugating enzyme complex (5); mannosyltransferase complex (12); polyprenyl diphosphate synthase complex (4); Atg12-Atg5-Atg16 complex (2); methyltransferase complex (21); GPI-anchor transamidase complex (5); oxoglutarate dehydrogenase complex (4); transferase complex, transferring phosphorus-containing groups (155); inositol phosphoceramide synthase complex (2); SUMO ligase complex (10); 2-(3-amino-3-carboxypropyl)histidine synthase complex (2); acetyltransferase complex (55); sulfurtransferase complex (9); MUB1-RAD6-UBR2 ubiquitin ligase complex (1)
Aspect: cellular component
Further genes annotated only to more specific terms: 412
Evidence codes: IEA electronic annotation

Genes annotated directly (1):
- rpa2 (DNA-directed RNA polymerase I core subunit Rpa2): part of, IEA
